Organism: Homo sapiens
Source: miEAA, miRWalk GO mature

microRNAs (41):
hsa-miR-24-3p hsa-miR-361-5p hsa-miR-29a-3p hsa-miR-16-5p hsa-miR-98-5p hsa-miR-221-3p hsa-miR-320a-3p hsa-miR-339-5p hsa-miR-215-5p hsa-miR-93-5p hsa-miR-328-3p hsa-miR-1-3p hsa-miR-877-5p hsa-miR-23b-3p hsa-let-7e-5p hsa-miR-21-5p hsa-miR-148b-3p hsa-miR-1260b hsa-miR-182-5p hsa-miR-30b-5p hsa-miR-128-3p hsa-miR-181a-5p hsa-miR-10a-5p hsa-miR-125b-5p hsa-miR-505-3p
hsa-miR-193b-3p hsa-miR-335-5p hsa-miR-101-3p hsa-miR-374a-5p hsa-miR-124-3p hsa-miR-92a-3p hsa-miR-454-5p hsa-miR-183-5p hsa-miR-197-3p hsa-miR-26b-5p hsa-miR-107 hsa-miR-181b-5p hsa-miR-125a-5p hsa-miR-27a-3p hsa-miR-103a-3p hsa-miR-192-5p

microRNA set: GO0070536 protein k63 linked deubiquitination
